# LINC02503

Organism: Homo sapiens
Source: Enrichr library lncHUB lncRNA Co-Expression
Set type: genes whose expression correlates most with the named gene across public RNA-seq samples
Resource: https://amp.pharm.mssm.edu/lnchub/

Genes (100):
BAZ1A, RBM41, RHAG, CEP295, TET3, ZNF326, ZNF207, FANCM, ZNF81, ARID2, PRRC2C, RC3H1, SREK1, ZC3HAV1, SHPRH, ANKRD36, UBXN7, OCLM, RPA4, CHORDC1, BRCA2, BIRC6, POU5F2, ANKRD61, RBM25,
LCOR, BDP1, PRPF40A, RFX7, GEN1, REL, ARID1B, PTBP3, MPIG6B, TET2, ALG10, DCLRE1C, LRTM3, RYR3, SPDYE2B, NIPBL, RBM26, EBLN2, UBN2, CEP152, C6orf163, SPDYE2, PPIP5K2, POU2F1, TYW5,
ZNF852, PAPOLA, INO80D, SPDYE1, ZNF280C, ABHD18, ZNF451, PUS7L, GCNT7, MGA, HYCC2, NUFIP2, DICER1, ITGA2B, INTS6, ATAD2B, NAA25, RBM15, MYSM1, MIS18BP1, RIF1, PHIP, ANKAR, SPIN4, BRWD3,
ZNF562, ATAD5, ANKRD36B, CELF1, TCERG1, SMG1, FCER1A, SPDYE6, THOC2, TRA2B, AGO3, RBM12B, CSNK1G1, PHC3, CCAR1, TAS2R30, RPAP2, ATXN3, HELZ, SPDYE5, SPDYE16, ATF7IP2, MMS22L, TAS2R13, OR11L1
